# Inh L1-5 VIP PHLDB3 - Brain

Organism: Homo sapiens
Source: Enrichr library HuBMAP ASCTplusB augmented 2022
Set type: marker genes of a cell type
Resource: https://hubmapconsortium.github.io/ccf-asct-reporter/

Genes (102):
KIAA0753, RASAL2, RAB36, LRP6, EGF, CACHD1, DNAAF19, PXYLP1, TANC2, GRB10, ELOVL6, SLC37A3, GPC4, ROBO1, PRKG2, CKAP5, NCKAP1, EXTL3, SPATA24, LGR4, DCLK3, FIGN, AAGAB, CMTM4, MINDY4,
TRIM45, SH3RF1, PHKA1, NBAS, EML1, MTTP, WWC1, CCDC74B, PTPN11, METTL24, GLI3, HMGCR, SEPTIN11, TOM1L1, IQCE, IQCH, MAGI3, APBB2, CNTN5, WDR35, ZNF697, OSCP1, ACACA, DLG5, HMGCS1,
KLHL27, AADAT, IGSF3, BCKDHB, LYPD6, ENAH, COL25A1, ADAMTS3, TECTA, FARP1, ST6GAL2, DCUN1D4, TMEM232, KIAA1549, WDR19, MLF1, IL17RD, SIPA1L2, SACS, ADGRA3, RAVER2, ANKRD50, KALRN, FAM47E-STBD1, PTGFRN,
TBC1D19, PTPN13, PAM, TRPC4, CBX5, WDR41, CCDC74A, IFT70A, ARRDC4, VPS8, MBOAT2, PALS2, MIB1, FAT1, HS2ST1, FAM187A, RPS6KC1, B3GLCT, GRM8, ARHGAP35, MOXD1, CDYL, FANK1, ARHGEF12, THSD7B,
DYRK3, NADK2
